BSX (brain specific homeobox)
Homo sapiens, ChEA3 tissue library, lung

Content: genes co-expressed with the factor in samples of this tissue

Co-expressed genes (300):
GABRA3, RPSAP25, EEF1A1P27, RP11-543E8.2, RP11-451J24.1, SRRM4, RP11-824M15.3, LA16C-3G11.7, TMCO5B, MT1P3, TRIM34, SLC12A5, LGALS13, SCDP1, BORCS8, RP11-204K16.1, POTEKP, RP3-406A7.1, RP11-76H14.5, CDV3P1, EIF4A1P6, PGAM1P2, ACTBL2, COL11A2P1, OR10H5,
RP11-347C18.1, RP11-249C24.12, RPS4XP21, RPL29P24, DCAF8L2, DMRTC1, RPSAP31, RP11-343B5.1, RPS4XP6, RPS8P3, EEF1A1P10, ACTG1P21, RP11-109P14.8, ACTR3P3, FTH1P5, RPS15AP25, FRG1, RP11-538P18.1, RPL10L, FBXL2, TUBB4BP7, EEF1A1P12, RPS4XP17, RP11-672L10.5, RP11-334L9.1,
HSP90B2P, HOXB13, RANP3, RPL7P5, NPM1P43, RP5-837J1.1, RP4-580O19.2, UBBP1, AC068137.13, CTD-2061E19.1, RPS15AP9, AC108039.1, RP6-29D12.3, RP11-39C10.1, RPS23P7, SDC4P, CCDC13, RP11-147K6.2, PRR13P4, AC092569.2, RPSAP28, AC006445.6, ABCG4, KRT8P10, RP1-146I3.1,
ATP5F1BP1, FTH1P2, RP11-157J24.1, RPLP1P11, RP11-759L5.2, RP11-567G24.1, COX5BP1, CTC-398G3.2, RP11-388B24.4, RPS3AP22, RPL4P3, NPM1P8, RPLP0P6, RPL7P11, RP3-486I3.4, BTF3P7, RPL4P4, RP11-814E24.1, RP11-438O11.1, LIPJ, RP11-28P17.3, KCNJ5, RP11-369G6.2, EEF1B2P2, RP11-578F21.4,
RPL17P20, ANP32AP1, RP11-214N15.5, MTND1P17, RPL18P13, ATP5MC2P1, RP11-92C4.4, RPL36AP6, HLA-V, RPL34P33, CAP1P2, GAPDHP65, RP11-543B16.2, TMEM176A, AF131215.1, AC104076.2, WDR82P2, PSMD8P1, HNRNPA1P43, POU2AF1, RP11-329A14.2, GABRA2, ATP5PBP7, PGK1P2, AC114755.4,
KRT18P43, CTC-756D1.1, CTD-3093M3.1, ALDOAP2, HLA-F, RP11-1217F2.1, AC107399.1, RPL7AP66, MTND6P20, TAF9P1, TAF9P2, EIF4A1P10, RP11-19P22.6, AC010141.1, CNN2P10, RP11-481K9.4, RP11-179H18.8, SBK1, APOOP3, RCC2P5, ODF4, SEPTIN14P24, RP11-928F19.3, DPP3P1, NPM1P49,
GAPDHP44, TEDDM2P, HSPA1L, RP11-138H8.4, RP11-787D11.1, DEFB118, CRYGEP, AC099535.4, RP11-191A15.4, RP3-384D21.2, OR2L3, BMI1P1, RP11-275N1.3, MC2R, RNASE12, RP11-252O18.2, RP11-864N7.1, CTD-2089O24.2, PKMP1, RP11-515C16.1, CTD-2122P11.1, DMRTC1B, RP11-379K17.2, RCC2P2, RP11-528A10.1,
FAM9A, MTCYBP5, OR4F1P, OR7E162P, RP11-66C24.1, RP11-31K23.1, HSD3B2, AC097463.1, RP11-305L7.5, RP11-640N20.9, RP11-164C12.1, AC087163.3, RP13-347D8.7, MTND5P4, RPS26P30, HSPA8P14, OR13C2, RP11-376N17.4, RP11-790I12.3, HMGB3P27, RP11-164H5.1, MRPS16P2, FCN1, ACTBP11, FGFR3P6,
MTND5P10, CARD10, HSP90AA6P, RP11-118B18.3, RP11-361M4.1, AC092106.1, GAPDHP51, IGHV8-51-1, HSPD1P8, EEF1A1P29, RP11-296A18.5, RP1-107N3.1, RP4-803A2.1, MESTP4, RPL17P51, RP11-215P8.1, KRT8P24, RP11-286H14.4, ELL2P2, RP11-307I14.2, KRTAP4-16, PDP2, IGHVIII-13-1, RPS17P2, AC104389.31,
AC017079.3, OR51B6, PDCL2P2, MRPL2P1, RP4-724P12.1, RP11-738O11.9, CCNQP1, RP11-229A12.2, HNRNPA1P46, EEF1A1P38, HNRNPRP2, RP11-98H4.1, KRASP1, RP11-266L9.3, KRTAP22-1, AC007238.1, RP11-389O22.4, NDP, RP11-72K17.1, SLC25A5P8, DUX4L32, OR6B1, RP6-218J18.2, RP11-384B12.2, RPSAP11,
OR51P1P, RP11-5N11.1, ZC2HC1B, RP11-18B16.1, HINT1P2, RP11-492I2.1, PLCZ1, IPPKP1, ATP5F1AP8, SLC25A31, TLR12P, GS1-466O4.3, DDX39AP1, MYMK, RP11-1036E20.7, OR2T27, RP11-313E4.1, OR1P1, GRM1, OR51C4P, CABP2, CTD-2557P19.4, OFD1P2Y, LST1, EIF3EP1,
BNIP3P19, GTPBP3, MTRNR2L13, TREML2, PDIA3P1, TBX15, KCNJ6, FAM170A, SNRPCP6, LRTM1, CTB-85P21.1, RP11-432I13.5, OR52X1P, CTC-512J14.7, PKMP2, PNPLA4, HTR1E, BRD7P5, RAP1BP1, RPH3A, GOLGA2P9, GUCA1C, RPL5P29, AC138647.1, RP11-548K12.6
